D-arabinose 1-dehydrogenase (NADP+) activity
Saccharomyces cerevisiae S288C, Gene Ontology annotations

Catalysis of the reaction: D-arabinose + NADP+ = D-arabinono-1,4-lactone + NADPH.

Identifier: GO:0106271
Parent terms: is a D-arabinose 1-dehydrogenase [NAD(P)+] activity
Aspect: molecular function
Evidence codes: IEA electronic annotation

Genes annotated directly (1):
- ARA1 (D-arabinose 1-dehydrogenase (NAD(P)(+)) ARA1): enables, IEA
